Organism: Homo sapiens
Source: DrugCentral

Targets (16):
- ACHE (acetylcholinesterase (Yt blood group)): pKi 6; enzyme
- CHRM2 (cholinergic receptor muscarinic 2): pKi 7.812; gpcr
- DNMT1 (DNA methyltransferase 1): enzyme
- DNMT3A (DNA methyltransferase 3 alpha): enzyme
- DNMT3B (DNA methyltransferase 3 beta): enzyme
- KCNH2 (potassium voltage-gated channel subfamily H member 2): pIC50 3.86; ion channel
- SCN10A (sodium voltage-gated channel alpha subunit 10): blocker; mechanism of action; ion channel
- SCN11A (sodium voltage-gated channel alpha subunit 11): blocker; mechanism of action; ion channel
- SCN1A (sodium voltage-gated channel alpha subunit 1): blocker; mechanism of action; ion channel
- SCN2A (sodium voltage-gated channel alpha subunit 2): blocker; mechanism of action; ion channel
- SCN3A (sodium voltage-gated channel alpha subunit 3): blocker; mechanism of action; ion channel
- SCN4A (sodium voltage-gated channel alpha subunit 4): blocker; mechanism of action; ion channel
- SCN5A (sodium voltage-gated channel alpha subunit 5): blocker; mechanism of action; ion channel
- SCN7A (sodium voltage-gated channel alpha subunit 7): blocker; mechanism of action; ion channel
- SCN8A (sodium voltage-gated channel alpha subunit 8): blocker; mechanism of action; ion channel
- SCN9A (sodium voltage-gated channel alpha subunit 9): blocker; mechanism of action; ion channel

Compound: procainamide
